decreased response to stress-induced hyperthermia
Mus musculus, Mouse Genome Informatics, Mammalian Phenotype annotations of single-gene genotypes

reduction or absence of the expected increase in core body termperature in response to stress or anticipatory anxiety

Identifier: MP:0010167
Synonyms: decreased SIH response
Parent terms: is a abnormal response to stress-induced hyperthermia

Genes whose perturbation gives this phenotype (5):
- Drd2 (dopamine receptor D2): Drd2<tm1Low>/Drd2<tm1Low> PMID:18486343
- Drd1 (dopamine receptor D1): Drd1<tm1Jcd>/Drd1<tm1Jcd> PMID:18486343
- Gpr158 (G protein-coupled receptor 158): Gpr158<tm1(KOMP)Vlcg>/Gpr158<tm1(KOMP)Vlcg> PMID:29419376
- Mchr1 (melanin-concentrating hormone receptor 1): Mchr1<tm1Lex>/Mchr1<tm1Lex> PMID:15988472
- Socs7 (suppressor of cytokine signaling 7): Socs7<tm1a(EUCOMM)Wtsi>/Socs7<tm1a(EUCOMM)Wtsi> PMID:24652767
